Organism: Homo sapiens
Source: Enrichr library Orphanet Augmented 2021
Set type: genes associated with a disease
Resource: http://www.orphadata.org/

Genes (101):
ABLIM3 ADCY8 ADGRA1 AKAP6 ANK2 ANOS1 AQP4 ARHGEF10L ASTN1 ATP1A2 ATP2B2 ATP6V0A1 ATP9A BACE1 BCL2L2 BRINP1 CACNG7 CADM2 CADM3 CDC42BPB CDK14 CLCN4 CLU CORO2B CPE
CSRNP3 CTIF CTNNA3 DCLK2 DENND5B DPYSL2 DUSP26 FGF14 FNDC5 GAB1 GNAZ GPRASP2 GPRC5B GRIA2 GRM5 HHATL ITSN1 KALRN KCTD8 KIF13A KIF1B KIF3C LIMCH1 LRRC3B LRRTM3
MAP1B MAP2 MAP6 MEGF10 MTURN NDST1 NKAIN2 NMNAT2 NRXN1 NSG2 OPCML PCDHAC2 PHYHIPL PLPPR1 PLXNA2 PRICKLE2 PSD3 RAB3C RAB6B RBFOX1 RGS7BP RHOBTB1 RTN1 RTN3 RTN4
SCRN1 SEPTIN5 SEZ6L SH3BGRL2 SHC3 SHISA4 SHROOM2 SLC4A3 SLC6A1 SNAP25 SNAP91 SORT1 SPHKAP SPOCK1 SPOCK3 ST8SIA3 TAGLN3 TCEAL7 TDRP TGFB2 TMCC2 TMEM178A WASF3 WDFY3 ZNF532
ZNF608

Gene set: CLCN4-related X-linked intellectual disability syndrome ORPHA:485350
